Organism: Homo sapiens
Source: Harmonizome dataset PFOCR Pathway Figure Associations 2023
Set type: pathway

Genes (9):
GSK3B, INS, PDK1, PDK2, MTOR, IRS1, IGF1, RICTOR, COCH

Set: PMC2649265__F8
Insulin-PI3K-Akt signaling in AD (Pathway Figure Optical Character Recognition, )
Study: PMC2649265
Link: https://pfocr.wikipathways.org/figures/PMC2649265__F8.html
